Salmonella enterica subsp. enterica serovar Typhimurium: curated Gene Ontology annotations
Source: UniProt-GOA
Evidence codes: EXP inferred from experiment; IDA direct assay; IPI physical interaction; ISS sequence or structural similarity

extracellular region (cellular component, GO:0005576)
- bla (Beta-lactamase CTX-M-2): located in, ISS

periplasmic space (cellular component, GO:0042597)
- aroQ (Monofunctional chorismate mutase): located in, IDA PMID:11532214

plasma membrane (cellular component, GO:0005886)
- gdx (Guanidinium exporter): located in, ISS

chorismate metabolic process (biological process, GO:0046417)
- aroQ: involved in, IDA PMID:11532214

symbiont-mediated perturbation of host actin cytoskeleton via inhibition of actin polymerization (biological process, GO:0141034)
- spvB (Mono(ADP-ribosyl)transferase SpvB): involved in, EXP PMID:17283073; involved in, EXP PMID:15721835

symbiont-mediated suppression of host autophagy (biological process, GO:0140321)
- sseF (Type III secretion systems effector SseF): involved in, EXP PMID:29610274

chorismate mutase activity (molecular function, GO:0004106)
- aroQ: enables, IDA PMID:11532214

identical protein binding (molecular function, GO:0042802)
- agsA (SHSP domain-containing protein): enables, IPI with UniProtKB:D1MC98 PMID:22001209

metal ion binding (molecular function, GO:0046872)
- silE (Silver-binding protein SilE): enables, EXP (has input ChEBI:49468) PMID:36617868

protein binding (molecular function, GO:0005515)
- sopE (Guanine nucleotide exchange factor SopE): enables, IPI with UniProtKB:P60953 PMID:12093730
- spvB: enables, IPI with UniProtKB:P68135 PMID:16905096
